# Excitatory neuron, Cerebral cortex

Organism: Mus musculus
Source: CellMarker 2.0
Tissue: Cerebral cortex
Condition: normal

Marker genes (1):
- Neurod2 (neurogenic differentiation 2): experiment (PMID 34912114)

Cell Ontology: CL:0008030
Papers: Individual human cortical progenitors can produce excitatory and inhibitory neurons. Nature 2021 (PMID 34912114)
